Organism: Caenorhabditis elegans
Source: Gene Ontology annotations
Aspect: biological process
Evidence codes: IBA biological aspect of ancestor; IMP mutant phenotype

Genes annotated directly (3):
- tam-1 (RING-type domain-containing protein): involved in, IMP PMID:10580003
- lex-1 (Tat-binding homolog 7): involved in, IBA
- wdr-5.1 (WD repeat-containing protein wdr-5.1): involved in, IBA

GO term: transcription initiation-coupled chromatin remodeling
An epigenetic mechanism of regulation of gene expression that involves chromatin remodeling to capacitate gene expression by either modifying the chromatin fiber, the nucleosomal histones, or the DNA.
Identifier: GO:0045815
Synonyms: chromatin-mediated maintenance of transcription; epigenetic maintenance of chromatin in transcription-competent conformation; maintenance of chromatin in transcription-competent conformation; transciptional initiation-coupled chromatin remodeling; transcription initiation coupled chromatin remodeling; transcription initiation coupled chromatin remodelling
Parent terms: is a positive regulation of gene expression, epigenetic; part of transcription initiation at RNA polymerase II promoter
